Organism: Homo sapiens
Source: Enrichr library lncHUB lncRNA Co-Expression
Set type: genes whose expression correlates most with the named gene across public RNA-seq samples
Resource: https://amp.pharm.mssm.edu/lnchub/

Genes (100):
- GRIA4 (glutamate ionotropic receptor AMPA type subunit 4)
- OTUD7A (OTU deubiquitinase 7A)
- CELF5 (CUGBP Elav-like family member 5)
- LRRTM3 (leucine rich repeat transmembrane neuronal 3)
- BRINP1 (BMP/retinoic acid inducible neural specific 1)
- LRRTM2 (leucine rich repeat transmembrane neuronal 2)
- DRP2 (dystrophin related protein 2)
- MAPRE2 (microtubule associated protein RP/EB family member 2)
- RNF112 (ring finger protein 112)
- TMOD2 (tropomodulin 2)
- KIF3A (kinesin family member 3A)
- HRH3 (histamine receptor H3)
- DENND5A (DENN domain containing 5A)
- SYT16 (synaptotagmin 16)
- KIF3C (kinesin family member 3C)
- MEGF11 (multiple EGF like domains 11)
- GRIN2B (glutamate ionotropic receptor NMDA type subunit 2B)
- RAP2A (RAP2A, member of RAS oncogene family)
- NAP1L3 (nucleosome assembly protein 1 like 3)
- UNC79 (unc-79 subunit of NALCN channel complex)
- GRM5 (glutamate metabotropic receptor 5)
- ASIC1 (acid sensing ion channel subunit 1)
- AMZ1 (archaelysin family metallopeptidase 1)
- RGS7 (regulator of G protein signaling 7)
- CSPG5 (chondroitin sulfate proteoglycan 5)
- SLAIN1 (SLAIN family member 1)
- SMIM18 (small integral membrane protein 18)
- TRIM67 (tripartite motif containing 67)
- SYNJ1 (synaptojanin 1)
- ACSL6 (acyl-CoA synthetase long chain family member 6)
- MAPT (microtubule associated protein tau)
- ATP6V1G2 (ATPase H+ transporting V1 subunit G2)
- TMEM151B (transmembrane protein 151B)
- DSCAML1 (DS cell adhesion molecule like 1)
- ZDHHC22 (zDHHC palmitoyltransferase 22)
- RAPGEF4 (Rap guanine nucleotide exchange factor 4)
- SHISA7 (shisa family member 7)
- APC (APC regulator of Wnt signaling pathway)
- VXN (vexin)
- MAP1A (microtubule associated protein 1A)
- NLGN3 (neuroligin 3)
- MMD2 (monocyte to macrophage differentiation associated 2)
- VWC2L (von Willebrand factor C domain containing 2 like)
- SERP2 (stress associated endoplasmic reticulum protein family member 2)
- KBTBD11 (kelch repeat and BTB domain containing 11)
- DIRAS2 (DIRAS family GTPase 2)
- ANKS1B (ankyrin repeat and sterile alpha motif domain containing 1B)
- ZNF25 (zinc finger protein 25)
- PNMA2 (PNMA family member 2)
- CACNG2 (calcium voltage-gated channel auxiliary subunit gamma 2)
- KCNJ9 (potassium inwardly rectifying channel subfamily J member 9)
- RASSF2 (Ras association domain family member 2)
- OPCML (opioid binding protein/cell adhesion molecule like)
- RGS7BP (regulator of G protein signaling 7 binding protein)
- MTCL3 (MTCL family member 3)
- JPH3 (junctophilin 3)
- CYP46A1 (cytochrome P450 family 46 subfamily A member 1)
- ATCAY (ATCAY kinesin light chain interacting caytaxin)
- SLC6A1 (solute carrier family 6 member 1)
- SHC3 (SHC adaptor protein 3)
- SNAP91 (synaptosome associated protein 91)
- KCNC1 (potassium voltage-gated channel subfamily C member 1)
- MYT1L (myelin transcription factor 1 like)
- NLGN1 (neuroligin 1)
- NRXN2 (neurexin 2)
- SCD5 (stearoyl-CoA desaturase 5)
- PHYHIPL (phytanoyl-CoA 2-hydroxylase interacting protein like)
- ELFN2 (extracellular leucine rich repeat and fibronectin type III domain containing 2)
- NRSN1 (neurensin 1)
- PDZD4 (PDZ domain containing 4)
- BSN (bassoon presynaptic cytomatrix protein)
- NRXN1 (neurexin 1)
- TRIM23 (tripartite motif containing 23)
- TNR (tenascin R)
- ADGRB3 (adhesion G protein-coupled receptor B3)
- HIPK2 (homeodomain interacting protein kinase 2)
- ALDOC (aldolase, fructose-bisphosphate C)
- STX1B (syntaxin 1B)
- GRIK2 (glutamate ionotropic receptor kainate type subunit 2)
- RTN1 (reticulon 1)
- DNAJC6 (DnaJ heat shock protein family (Hsp40) member C6)
- SEPTIN8 (septin 8)
- DSCAM (DS cell adhesion molecule)
- KLHL32 (kelch like family member 32)
- ADAM22 (ADAM metallopeptidase domain 22)
- DNM3 (dynamin 3)
- APBB1 (amyloid beta precursor protein binding family B member 1)
- AMER2 (APC membrane recruitment protein 2)
- NTM (neurotrimin)
- DOK6 (docking protein 6)
- WDR17 (WD repeat domain 17)
- SVOP (SV2 related protein)
- RTP5 (receptor transporter protein 5 (putative))
- ACTL6B (actin like 6B)
- SEZ6L (seizure related 6 homolog like)
- GRIA2 (glutamate ionotropic receptor AMPA type subunit 2)
- FAM219A (family with sequence similarity 219 member A)
- LHFPL4 (LHFPL tetraspan subfamily member 4)
- HTR2A (5-hydroxytryptamine receptor 2A)
- CACNG8 (calcium voltage-gated channel auxiliary subunit gamma 8)

Gene list: INHBA-AS1
